Organism: Homo sapiens
Source: Enrichr library Rare Diseases GeneRIF Gene Lists
Set type: genes associated with a disease
Resource: https://www.ncbi.nlm.nih.gov/gene/about-generif

Genes (39):
- IL24 (interleukin 24)
- CEACAM1 (CEA cell adhesion molecule 1)
- TGFB1 (transforming growth factor beta 1)
- FOXC2 (forkhead box C2)
- TCF7 (transcription factor 7)
- IFNG (interferon gamma)
- IRF1 (interferon regulatory factor 1)
- CHIT1 (chitinase 1)
- SLC11A1 (solute carrier family 11 member 1)
- TLR2 (toll like receptor 2)
- WNT1 (Wnt family member 1)
- CCR9 (C-C motif chemokine receptor 9)
- MMP2 (matrix metallopeptidase 2)
- IL10 (interleukin 10)
- LYVE1 (lymphatic vessel endothelial hyaluronan receptor 1)
- CTLA4 (cytotoxic T-lymphocyte associated protein 4)
- IL17A (interleukin 17A)
- TNFRSF18 (TNF receptor superfamily member 18)
- IL4 (interleukin 4)
- MBL2 (mannose binding lectin 2)
- RNASE2 (ribonuclease A family member 2)
- VEGFA (vascular endothelial growth factor A)
- TNFSF18 (TNF superfamily member 18)
- IL2 (interleukin 2)
- HLA-DQA1 (major histocompatibility complex, class II, DQ alpha 1)
- TLR9 (toll like receptor 9)
- LTBP1 (latent transforming growth factor beta binding protein 1)
- TLR1 (toll like receptor 1)
- RNASE3 (ribonuclease A family member 3)
- IL19 (interleukin 19)
- PDCD1 (programmed cell death 1)
- TNFRSF1B (TNF receptor superfamily member 1B)
- FCGR2A (Fc gamma receptor IIa)
- TLR4 (toll like receptor 4)
- DSG1 (desmoglein 1)
- IL13 (interleukin 13)
- TLR6 (toll like receptor 6)
- FLT4 (fms related receptor tyrosine kinase 4)
- EDN1 (endothelin 1)

Gene list: Spirurida Infections
